Organism: Xenopus tropicalis
Source: Gene Ontology annotations (part 1 of 2)
Aspect: cellular component
Further genes annotated only to more specific terms: 545
Evidence codes: IBA biological aspect of ancestor; IDA direct assay; IEA electronic annotation; ISS sequence or structural similarity; NAS non-traceable author statement

Genes annotated directly (13):
- cirbp (cold inducible RNA binding protein): located in, ISS
- dtl (denticleless E3 ubiquitin protein ligase homolog): located in, IDA PMID:16949367; ISS; IEA | is active in, IBA
- dyrk1a (dual specificity tyrosine-(Y)-phosphorylation regulated kinase 1A): is active in, ISS; IBA | located in, ISS; IEA
- fmr1 (fragile X messenger ribonucleoprotein 1): located in, IDA PMID:15968590; IEA | is active in, IBA
- foxj1.2 (forkhead box J1, gene 2): located in, NAS PMID:16461016; ISS; IEA | is active in, IBA
- foxo1 (forkhead box O1): located in, ISS; IEA; ISS PMID:22510882 | is active in, IBA
- prdm10 (PR domain containing 10): is active in, ISS; IBA | located in, IEA
- setd1b (SET domain containing 1B): located in, ISS
- sox9 (SRY-box 9): located in, IDA PMID:18816826; ISS; IEA | is active in, IBA
- spdl1 (spindle apparatus coiled-coil protein 1): located in, ISS
- spsb3 (splA/ryanodine receptor domain and SOCS box containing 3): is active in, ISS | located in, IEA
- uvssa (UV stimulated scaffold protein A): is active in, ISS
- zranb1 (zinc finger RANBP2-type containing 1): is active in, ISS; IBA | located in, ISS; IEA

Genes annotated directly: located in, IEA (1657):
elob, tada3, utp25, zgrf1, picalm, hsf5, parp4.2, rps19, rnf10, esf1, sdcbp, saal1, otud4, notch4, zfp160, znf775, mical3, LOC105947919, zfp36l1, LOC100485704, mbnl1, zcchc7, tead2, LOC100495663, slbp,
smad4, fsd1, ash2l, cpsf7, rbbp8, polr3e, gyg1, snapc5, rmi2, tpp2, smn1, dnaja1, wwox, creb1, top1mt, LOC100496974, epc1, ino80, LOC101735136, zfr, pdlim4, rpsa, taf9b, nelfb, smg6,
sdcbp2, ddx54, znfx1, supt16h, sntg1, mgmt, LOC101730723, sgta, LOC105947724, pou4f2, rpap2, rnps1, xpa, alx1, polr2l, ube3a, camk1, dbf4, znhit3, taf8, snrpd3, hmgn1, tbc1d1, otp, aff1,
nfkbil1, setd7, gtf2a2, parp11, sem1, sf3a1, LOC101731994, mms19, tnk2, clock, zcrb1, taf1d, cbx8, ctdp1, ikbkb, h1-5, tdrd3, foxc2, cad, mbtd1, LOC100494833, polr1a, gen1, ankrd16, eif3k,
LOC105947458, supt6h, prkcd, eef1akmt2, ctnna1, appl2, cdk8, psmb9, med11, mnat1, riox1, tfpt, rad9a, ogfod1, tra2a, cask, phf20, rbm39, ddx39a, ctbp2, LOC108647836, plcb3, rock2, ccnl2, adad2,
sh3bp4, stpg4, med6, pou6f1, myo6, taf5, cenpm, msi1, h1-6, cnot2, XB5725480, stk3, nme7, arih2, smarcc1, nr2c2ap, oga, gtf2e1, psmb7, pbrm1, cenpa, naf1, hnrnpdl, mdm4, rb1cc1,
tipin, ints10, itch, hdlbp, camkk2, dus1l, wwc1, LOC101730473, dr1, snrpg, LOC101734628, muc1, morf4l1, gpbp1, phactr1, smad7, lbr, nubp2, rmi1, hmgb3, pou3f4, LOC108648826, med25, taf2, zkscan4,
rnf146, rbks, snrnp40, LOC116407624, ppp2ca, nr5a2, snrpf, bud23, cfap36, med27, mex3d, med21, setd5, stk11, gstp1, jmjd1c, gtf3c6, etv7, elp2, cdk5r1, setd4, plekhf1, asxl1, polr3b, LOC116409442,
LOC100497894, med18, LOC108645423, exosc6, fkbp4, dusp23, carm1, rab28, ino80c, LOC101735090, LOC101733897, keap1, dclre1b, LOC100497319, helz, shoc2, dnaja4, naa38, myct1, wwp2, cuedc2, kdm7a, LOC100488559, eif3e, maml2,
tax1bp3, hira, pop1, dynlt3, ripply3, pold1, abl1, orc4, zc3h15, ambra1, inip, zscan30, ppp1r7, cers2, eif4e, smad1, mtap, rnf14.5, anapc1, tradd, hnrnpd, mcph1, cstf1, dtnbp1, bcl9,
tigd3, rnf11, dnaja3, swap70, pes1, ppie, pold3, LOC108648780, chp1, sf3a3, cdc14a, ncbp2, cstf3l, lsm2, parp14.6, stub1, hdac11, pogk, was, znf821, mis18bp1, cops3, mapkap1, casp8, med4,
msl2, hcfc2, casp10, ttn, actr5, tmub1, lin9, dbx2, aifm2, psma2, cnot7, parp14.4, LOC100493093, cnot4, dera, sia1, flt4, alkbh3, adk, LOC116410379, azin1, c2h2orf49, sap130, uba5, snca,
txnl4b, bub3, znf33bl, ndc80, LOC100486478, LOC101734591, recql, snrpb2, LOC105945500, prpf8, cers4, ipo7, siva1, gper1, sgo1, ryk, paf1, klhl7, cenpo, usp31, e2f6, camk1d, sap25, irak1bp1, appbp2,
kif14, pif1, rag2, polr3g, snrpd1, LOC116407971, snapc3, polr2a, cpne1, LOC116411624, eme1, erbb2, LOC100497289, sf3b2, smad2, LOC101734394, zbtb48, tfip11, shprh, trim54, ipo13, nxt2, ralbp1, cygb, tcf3,
hoxc4, kat2a, acd, LOC108644827, pygo1, gps1, rnf14.4, xrcc5, LOC100498492, smarcc2, pop4, LOC101730730, cdc45, tpx2, crcp, nob1, smc2, rps6ka4, znf618, XB996291, cops8, slx4, sesn1, tle5, hnrnpa1,
blcap, scrt1, foxh1, sin3a, tubd1, hdac4, usp39, psmb3, dppa2, mms22l, XB5867546, LOC108644768, ralgapa2, nox4, nampt, znf583l, pou5f3.3, hnrnph3, snrpa, adat2, LOC613053, rprd1b, rnpc3, h1-8, ppp3cb,
morc3.3, med9, fip1l1, kctd15, endoul, thap11, LOC101733711, pcgf2, znf684, sox30, maz, nusap1, LOC101730877, aldh7a1, zfp91, adarb1, nfya, atm, gtf2e1.2, LOC101732699, nfatc1, axin1, vcpip1, ppil2, dcaf12,
taf6l, LOC100498235, uhrf1, ikzf1, wbp11, puf60, cwc27, med15, krcc1, taf7L, smg5, snrpd2, skp2, dusp22, polr1f, LOC108646285, stpg1, rae1, gtf2a1l, bop1, hpf1, LOC101730703, LOC101732876, cops2, sebox,
obsl1, med31, xab2, rbpms, pip4k2a, cdknx, e2f1, mrgbp, trim55, mnd1, drg1, kdr, hoxc12, hkr1, cdc26, terf2ip, thoc5, xrcc3, mis12, LOC105947126, batf2, rnf2, h1-10, med14, grwd1,
srrm2, LOC116407571, h3-3b, mafg, nup205, rpl23a, sumo1, tead1, ell3, kdm3a, gsn, clic3, lyn, LOC100496389, polr2f, kctd10, lsm4, pou4f3, taf10, h1-0, ncor1, prpf19, bix1.4, snrk, plekho1,
traf6, letmd1, spc24, dgki, banp, bmi1, pax1, ube2w, nrde2, dnajc17, parpbp, prdm11, rb1, LOC116406982, plekha2, pou2f2, map2k7, sympk, tcf12, mier1, dgkz, dusp10, zfp36l2l.2, speg, atosb,
supt7l, rbmx, bcas3, meiob, hdac9, wdr11, trpm6, noc3l, nudcd1, psmc3, cers6, mettl6, impdh2, arpc3, mad1l1, rad1, timeless, polr2j, zbtb26, znf605, xpo4, znf593, LOC100485351, polr2d, egfr,
polr3k, zmiz2, fam107a, snrpc, rbm17, LOC116411633, nol7, brd8, slx1a, ercc1, gins1, LOC101734349, pmf1, gckr, gtf2h2, cep164, usp22, znf385b, dusp11.2, nelfe, rida, telo2, LOC100498327, hoxb4, LOC116407574,
gtf2e2, snrnp35, gid8, LOC101731903, acot13, prkrip1, ipo11, LOC100487319, magoh, LOC100488737, parp14.5, appl1, zc3h10, gnl3l, parp12.4, arl4a, uri1, kat14, mab21l1, XB1010452, ddx23, znf706l, foxr1, trmt5, LOC116411618,
LOC116409814, LOC101733009, ten1, znf410, macc1, arid1b, foxn3, mcrip2, bms1, stradb, prkaa1, ccnd2, lsm5, parp3, dusp18, ubqln1, cop1, erbb4, osbpl6, znf208, cenpw, rnf14.3, cenpk, rnf4, lig4,
psmc3ip, XB5799681, ahctf1, rnf14.2, znf319, dcun1d1, med24, htatsf1, LOC101730710, smg7, sugp2, dusp3, LOC100488540, hdx, LOC100490835, srrm3, wdr82, sf3b6, LOC101733051, brms1l, LOC101730779, exosc1, znhit1, gins3, znf786,
dstn, pdpk1, cbx7, ints14, psmc4, zbtb41, safb, rtl1, top1, trim66, dnajb6, ino80e, cd2bp2, cenpx, psmb11, rwdd3, rec8, polr2l.2, chuk, parp14l, rmdn3, gins2, pitpnc1l, srsf2, nr5a1,
pou6f2, patz1, yju2, LOC100497764, zfp64, pias4, s100pbp, zc3av1, LOC108644767, nip7, ogt, gtf2h1, alox5, vezt, LOC100497344, rexo1, gpn3, znf408, map3k20, tssc4, eme2, hormad1, sephs1, maml3, brca1,
med20, tnks, upf3b, polr2h, actl6a, LOC101731177, e2f4, ruvbl1, edc4, nemf, cdc27, LOC101734838, btaf1, gnai1, prpf38b, ints8, tcf7l2, ralgapa1, adi1l, LOC101734370, dnmt3al, e2f8, lyar, adar, rbm23,
faslg, med22, med13, kif14l, smc3, cers5, LOC116407955, tsen2, phf8, creb3l2, trip12, ascl3, ube2o, pitpnc1, tert, thoc2, cplx2, arhgap35, nmnat1, bud31, kars1, LOC116406476, ola1, ubb, LOC100485482,
spc25, med10, ddx41, LOC116407832, cdyl2, sesn2, LOC100495870, LOC100489584, otud3, polr2b, riox2, trim24, terf2, gapdh, cibar1, nup35, ints7, top1.2, anapc13, frmpd2, bcl9l, snrpe, usp21, lcor, afmid,
znf569l, rcor1, ascl2, cnot3, rad21, hes5.7, psmc6, dcp1b, znf585bl, wdr26, psmb8, lef1, LOC116407556, pcf11, cnot11, prpf3, nuf2, kansl2, gtf2h3, notch3, wdr12, ipo9, ppil1, med17, LOC101734776,
u2af1, LOC101730895, znf670, uncx, trim33, hspa12a, dhx38, sptbn1, cers3, eed, hmgn3, med26, htt, clspn, LOC100486793, baz2b, gpn1, med28, slc7a6os, cpsf2, znf521, phf20l1, sfswap, nf2, hat1,
srf, jak2, rps6ka5, cenpc, xpo6, mypn, taf1, dnajc7, znf613l, LOC108648854, stk35, LOC101730918, rgs8, bix1.5, cpne2, ptk2b, topbp1, unc45a, slc30a9, naa30, pou2f3, LOC101732026, LOC100497230, impdh1, eny2,
txnrd3, il16, cfap68, asxl2, catip, cnot10, LOC100493137, smad6, actl6b, fancm, ing3, tonsl.2, ranbp3, LOC100494438, cbx3, cwc25, ptpn23, meis3, ftsj3, psmb4, cbs, naa10, pou5f3, ess2, kif18a,
rfwd3, lacc1, parp4.4, nr4a2, dna2, gyg2, cchcr1, morc3.2, gatad2b, rcor3, kmt2d, znf831, parp4, cnot1, XB5726464, ncor2, med12, lsm3, LOC100495494, pias3, crebbp, wdr43, aff3, zmat2, kmt2b,
gatad2a, prkaa2, rpap1, med1l, h2bc14, tubz1, ctc1, smad6.2, ubr2, kmt2a, rpp25, ubash3b, rad50, aimp2, polr3c, wdr33, eloc, cnbp, smad3, trex2, sycp2l, dhx8, rad51d, herc2, LOC116407067,
dcp1a, zfp36, lsm6, hdac7, txnl4a, LOC101731631, ppp4r3b, aebp2, parp1, znf512b, yae1, ticrr, zw10, elp1, dusp26, lpp, ncapd3, cenpt, zfp36l2l, jun, sox5, LOC101730806, mbd1, mex3a, med23,
ctr9, mier3, gpkow, LOC105947167, MGC147402, nup160, pou3f3, pou4f4, pms2, arl2bp, tjp3, rbpms2, pnck, h1-3, nipbl, irf5, raver2, rnaseh2b, LOC100493787, XB5939409, nasp, nudt6, LOC100498365, cbx5, kansl3,
LOC108645295, trim69.2, strada, mysm1, wdr62, LOC101731227, ascl4, bax, ahdc1, tceanc2, znf585a, dst, orc5, mybbp1a, mta1, epb41, nav2, ppp2cb, gtf3c5, cfap299, ercc3, ints3, wdr5, lage3, ddx42,
e2f5, tnfaip1, ngdn, mcrip1, prag1, atosa, LOC100497813, ppp1r10, cpne7, LOC116407573, nudt1, wwp1, obscn, ascl1, psmb7.2, elf2, yars1, hdac10, tra2b, osbpl3, trappc12, anapc4, peg10, med19, ints12,
tcf7, pcgf6, klhl22, piwil2, chek1, eefsec, pdcd6, XB22065613, mlh1, raver1, dmc1, ints4, barx1, sugp1, cenpn, ndufaf3, hoxc5, aifm1, mical2, h2az2, LOC108647860, gck, rprd1a, c1d, baz1b,
npepps, apc, prp4k, kdma5l, kdm3b, LOC496795, atxn7l3, pou3f1, znf665, LOC116410940, znf711, mbnl2, LOC100135188, LOC108648870, pole2, ciapin1, cdc40, inpp4a, ppp3cc, psmd10, zmiz1, LOC100495041, rpp25l, cgrrf1, wasl,
LOC105947141, ubl4a, mustn1, wdr18, ppp2r3c, LOC101730903, brms1, calcoco1, orc6, nutf2, eef2, nudt21, hnrnpab, LOC101734425, taf4, XB5920187, cmip, pan3, map2k1, skap1, pitpna, znf592, lbx2, dnajc27.2, eftud2,
notch1, kif22, LOC105945435, npm2, ventx3, LOC100496657, ark2n, enoph1, fbp2, srpk3, ipo8, znf526, polr2g, LOC100486384, hdac5, LOC101733137, elac2, cenphl, fbxl21, parp2, taf13, magi1, pdzd7, sin3b, znf518b,
hdac2, dnaaf4, ddx47, hoxa4, sp4, yeats4, hdac6, znf367, trps1, crem, taf11, dpf2, cdca8, znf668, nedd4, cnot8, hmgxb4, znf687, tbl1x, zfp1, h1-10.2, hexim1, suds3, sgf29, tatdn1,
znf326, snw1, adarb2, arrb1, kat8, med13l, LOC100488698, aatf, ankrd11, tsc2, chtf8, uckl1, cdca9, rrp12, virma, sf3b4, med7, ddx24, med16, pasd1, trim28, zbed1.2, cops4, pik3c2a, mier2,
men1, polr1d.2, atf2, tlk2, stk24, saxo6, casp6, rpa3, sfr1, rrp9, psmc1, cbx1, mri1, isy1, hcfc1, mdm2, psmd11, rad51, upf3a, arid1a, cpsf4l, plekha1, smc4, XB5900552, dffb,
rbm15, aff4, LOC100489128, znf534, surf6, wdr47, cof28l, LOC101730827, rgs19, isl1, supt4h1, trim69, odam, npm3, LOC733566, sh3bgrl3, LOC116406495, atf1, ppp4r3a, rbl1, znf532, bend2, gadd45gip1, zbed4, plcd4,
asxl3, hdac8, selenbp1, znf33b, LOC100486443, parp14l.2, xpot, siah1, LOC116407575, epc2, rbm42, ankrd37, armc8, kif4a, glyr1, dzip1l, hnrnpa2b1, parp4.3, tenm4, sf3b5, rsbn1l, polr1c, terf1, gtf2h5, champ1,
mad2l1, LOC101731527, notch2, znf692, LOC100486870, traf4, abhd14b, ctnna2, LOC100485974, agfg1, tonsl, taf12, smad9, eaf1, uprt, rgs17, suv39h2, pou4f1, bix1.6, sgo2p, phlpp1, ilrun, LOC116412090, fkbp8, dscc1,
mex3c, LOC100487628, LOC100144954, nelfcd, lsm8, hnrnpa3, sf3a2, nol11, hoxc9, LOC101733652, kif2c, dhrs7b, wbp4, LOC101730425, pole3, klf7, stard9, zbtb16, ikzf2, tjp2, LOC100127800, e2f3, nbn, ddx39b, dcp2,
mex3b, rsbn1, dpf3, kat5, LOC100491442, rpusd4, cbfb, fgfr1, polr2e, hemk2, eloa, tada1, stag1, vxn, LOC105946827, ythdc1, cenpl, rcor2, fam124b, LOC101732639, znf524, adrm1, sart1, sesn3, polr3a,
LOC100487906, trim8, zrsr2, tcf4, cbll1, mllt3, cpsf3, xrcc6, trerf1, pole, ppm1g, mif4gd, kdm6a, anapc5, gch1, znf740, aspm, LOC100487067, cfap20, ogdh, LOC100487167, pkn2, uba2, XB5727634, dck,
hdac1, spo11, pold2, LOC101732904, rad9b, LOC100485239, ercc6l2, xpo7, ell, socs1, znf132, stk40, hes5.3, pik3r5, orc3, pcgf1, sertad4, cxcr4, aipl1, polr3d, u2af2, adad1, znf697, emp2, sh3bgrl,
lhpp, polr3h, dcun1d5, snrpb, mllt11, cdc73, supt3h, socs7, LOC105945434, npas2, trpm7, tnks2, kat2b, gtf2f2, usp49, polr3e.2, elp3, ints9, xnf7, kdm1b, zc3h6, dmrtb1, taf4b, znf883l, ring1,
srsf7, nif3l1, yy1, smurf2, znf649, h3-3a, zmat5, wapl, srek1, polr2m, LOC116406463, h4c15, pcgf3, fbxo7, hoxb6, rsf1, noc2l, pot1, LOC116406745, pou3f2, cbx4, pola1, snrnp27, ppp6c, ruvbl2,
dhx15, anapc16, cutc, sart3, LOC116408696, hes5.5, cops6, tardbp, atxn1, med30, spata4, ep300, rad23b, dbx1, orc1, fam32a, camk4, osgep, dpy30, hoxd4, rbbp5, srsf4, LOC105945437, psmb5, LOC116409813,
cbx6, spata2, camkmt, pou5f3.2, LOC100491613, arpc1a, smug1, med29, slu7, mllt1, XB5892783, ventx3.2, dact1, bsx, rad51c, ftsj1, nfatc2ip, LOC116409809, LOC116406428, XB5828378, gtf2h4, prkca, rps3a, pus1, LOC116406978,
znf366, taf3, LOC101733825, snrpa1, eaf2, znf706, dbf4b, polr3gl, c7h1orf174, tgm2, mcm3, nup43, gtf2a1, dcun1d2, med8, srrt, ikzf4, mbnl3, LOC100493516, smox, ncapd2, fbxo11, cradd, c8h19orf33, zhx1,
pdik1l, ythdf2, polr3f, ctnnbl1, setmar, pan2, tbl1xr1, ssrp1, cenpq, smad10, morc3.4, baz2a, LOC101734931, itk, actr8, LOC116407990, mns1, nfrkb, gtf2f1, LOC105947725, cenpi, tsc22d3, cpne3, bag6, cpsf6,
mideas, noc4l, LOC116407572, arpc1b, cpsf4, vax2, gemin6, pax2, ints2, nfyb, pcbd1, LOC100496496, LOC100145162, ubqln4, ppp3ca, anapc13.2, LOC105948070, taf5l, maml1, pdc, LOC101732157, ankrd54, psmb6, msl3, thyn1,
ncoa6, LOC100496968, jmjd7, cse1l, dusp14, helb, hes5.9, sycp2, dhx32, nol10, mre11, polq, zmat4, commd6, ep400, dcaf8, LOC116407570, clns1a, LOC101730761, usp8, rbl2, XB5772961, c8h9orf78, phf19, h2ac1,
LOC101735265, pola2, xrcc4, ash1l, itgb1bp1, tcf7l1, elof1, aff2, barx2, rngtt, zranb2, exosc2, kif18b, ikzf3, snupn, ofd1, polr2c, mta2, mapkapk5, znf622, pdzd2, usp45, uaca, chmp7, ell2,
pcna, cenps, taf6, supt5h, ndor1, h3c15, LOC116411628, nhej1, gins4, ppwd1, kdm6b, prmt7, dusp11, tent5c, cbx2, rgs20, sirt5, ssu72, polr1b, ercc4, phf10, brf1, sae1, carm1l, elp4,
dmap1, orc2, LOC100498520, bptf, clic4, mindy3, cops7b, pygo2, fbxl3, elp6, pou1f1, txndc9, rsl24d1, uhrf2, fbxl5, zfp2, vhl, dpf1, e2f7, cxxc1, harbi1, baz1a, arglu1, LOC105945440, utp3,
emsy, LOC116407592, hlx, LOC100486653, mphosph10, cstf2, kmt2c

Genes annotated directly: located in, ISS; IEA (107):
actb, actr6, adi1, agbl5, babam1, babam2, bap1, bcas2, birc5, birc5l, brcc3, casc3, chd8, cops5, cops9, cpeb3, csnk1d, ctdspl2, cwc15, dcun1d3, ddx1, ddx6, dnajc2, dtwd1, dusp29,
dvl2, ecsit, eif4a3, elavl1, esrp1, flcn, gnl3, grb2, grhl2, hapstr1, hdac3, hdgfl2, hes7, hey1, hhex, hint3, hus1, ikzf5, ilf2, ilf3, ints13, jmy, loxl2, lrwd1, mab21l2,
mastl, mcmbp, mettl1, mkrn2, naa20, naa50, nabp2, ncbp3, ntmt1, pabpn1, patl2, ppm1h, prkcb, prmt6, prpf31, prpf38a, psmc5, psmg2, ramac, ranbp9, rbm22, rlim, rnf126, rtcb, rtn1,
sde2, shfl, skic8, slc39a11, slc39a9, smarcal1, smu1, snrnp70, spast, steep1, stk4, stn1, syf2, tars3, tbp, tbpl1, tbpl2, tcf21, tent5b, thoc7, tigar, trappc2, uimc1, usp10, usp16,
usp44, wdr1, wdr37, wdr48, zfp36l2, znf346, znf574

Genes annotated directly: located in, IEA | is active in, IBA (1713):
foxa1, LOC116408024, pknox2, ehf, atf4, chd5, top2b, LOC100498439, alkbh8, cdkn2d, taf15, foxd4l1.2, ovol3, hmx1, celf4, rnf40, tial1, zeb1, jrk, nr2f2, xbp1, prdm1, psip1, hmx2, usf1,
ung, LOC100495895, arnt, onecut1, mutyh, cmtr2, LOC101734390, pknox1, ptpa, foxj2, LOC116411533, ncapg2, papolg, zbtb43, rbfox2, hnf1a, onecut3, nr0b1, insm2, mtpn, LOC101732725, LOC101732741, leo1, psme3ip1, dnmt1,
cenpu, nkx6-3, nkx2-1, nfix, dcaf7, hinfp, prdm2, rnf111, znf276, set, LOC101734722, chd9, xrcc1, LOC116411635, akap8, dnmt3a, gfi1, drgx, rnf20, LOC116407577, setd2, klf8, wee2, hes2, LOC116407563,
npas4, dmrta1, cmpk1, gabpa, cbfa2t3, LOC100496089, tfap4, klf2, mid1ip1, st18, pds5b, dusp5, cdca7l, cdk9, hmgn2, LOC101730234, tbx21, phf14, LOC101734910, celf3, LOC100490952, ss18l1, LOC101734916, nfil3, rbm24,
trnau1ap, zbed1, prox1, hoxa5, mxd4, pcif1, ppp1cc, psme4, bhlhe41, LOC108648858, phip, fhl2, mak, gemin2, ctcf, klf10, hes5.4, tcf20, irf7, ncoa1, znf710, pop7, cdk2ap1, sp6, nosip,
neil2, arx, LOC100494812, nkx1-1, isl2, nap1l4, dot1l, atxn3, ccnk, ventx2, irx4, pax6, LOC116411645, zbtb9, atf7, sox6, LOC116407532, cdk7, LOC101731011, LOC100487768, etv1, ccnd1, rorc, hmg20a, znf577,
duxa, sox10, macroh2a1, nfkb1, LOC101731620, mecp2, paxip1, hltf, prdm12, LOC101734939, ppm1e, esrrg, LOC100485697, foxl2, onecut1.2, psma3, ncaph2, znf568, tgif2, znf507, hoxc10, sgk1, prmt5, rif1, zbtb2,
tsn, srsf5, ldb2, brip1, tfeb, neurod6, six3, rangap1, cdca2, fank1, usp25, otud7b, LOC108648855, hsbp1, dcps, isg20l2, rfx1, lbx1, mcm5, chrac1, LOC100491162, tada2b, tfec, zbtb11, gsc2,
chtf18, rax, ubp1, irf9, neil1, LOC100489533, kmt5c, LOC101732003, gata4, gabpb1, smarca4, gata2, nkx2-8, LOC116406510, hic1, ankrd1, LOC100487805, LOC101731727, LOC108644772, crtc2, gzf1, hipk1, zbtb10, myb, LOC116406478,
ciz1, h2ax.2, dnajc8, tfdp1, LOC101733858, gpbp1l1, lhx9, e4f1, LOC105948377, znf217, pura, wdr20, mrtfa, yeats2, rhno1, znf384, mcm4, sf3b3, vdr, LOC100490752, rag1, znf519, sall2, myod1, mrtfb,
LOC100497293, prdm6, myf5, rxrb, LOC116411639, cdk11b, dusp4, rarb, LOC100494024, cbfa2t2, atad2, hsf2, hbp1, hes5.10, gcm1, hmgb2, etv6, nthl1, gtf2i, aplf, znf385a, LOC101731361, LOC100487632, srebf2, incenp,
rbbp4, mad2l1bp, skor2, ezh2, LOC101733601, LOC101735177, irf2bpl, znf644, LOC101732851, lhx2, LOC101731689, irx5, dclre1c, prdm5, LOC108648851, mycn, LOC100489893, lgals3, nr2f1, npas3, gmnc, hes5, myos, XB5905938, xpo5,
cebpz, hspb1, LOC101732550, znf71, h2ac17, nova2, LOC100496477, LOC100487962, epm2a, dlx4, LOC101730917, polb, mef2a, gtf3a, hipk2, egr3, rfc4, osr1, LOC100490733, ccne1, larp6, tfcp2l1, tigd5, mcm8, znf585b,
znf420, nr2f5, irf10, msgn1, hnrnpl, ppara, ovol1, mettl3, tp53rk, pole4, hoxb3, pwp1, LOC100492859, ubtf, LOC116408025, mtus1, tbx6, suz12, zmcm3, LOC100485665, znf3, LOC105945178, kmt5b, gli2, hp1bp3,
tdrd9, litaf, tle2, zbtb21, celf2, barhl1, gsc, hoxd13, ubxn2b, LOC101732496, pparg, bccip, LOC116407553, khdrbs2, ddx25, nkx6-2, znf516, rreb1, gadd45b, LOC100487959, hand2, pkp1, sufu, n4bp1, lsm7,
sp5, eya2, kdm5b, elk3, mcm6.2, atad2b, zbtb14, gata6, LOC101730715, nexmif, bmal2, ripply2, stat3.2, brdt, hoxb5, LOC105945443, poldip2, mus81, sarnp, LOC100486202, maf, hells, nkx2-6, foxo6, tp73,
hnf4a, dxo, lig3, yaf2, nr1i3, osr2, LOC100493189, znf148, clk3, elf5, znf335, rev3l, dlx5, stat3, skor1, exo1, LOC108648775, LOC105945439, rfc3, khdrbs1, etv3, lbh, znf182, LOC116411626, fmn1,
ccndx, nr1h4, kdm5c, ebf3, phf12, gtf2ird1, ppm1a, rlf, sox4, cdyl, glis3, sp7, vezf1, LOC116407705, znf362, LOC100491871, rxra, znf470, tlk1, LOC100496244, LOC116406477, msh2, parp9, rere, gsx2,
alkbh6, zbtb8a.2, LOC100495831, runx1t1, LOC101733951, klf3, tef, klf13, asf1a, gmnn, stk17a, fem1b, atf7ip2, hsf2.2, ect2, mphosph8, klf11, fgf2, dach1, mnt, jpt1, LOC101733844, dntt, kpna2, hoxa3,
foxq1, foxp2, alx4, LOC101730708, fhl5, LOC100490457, thra, ercc6, trip13, rnf8, znf177, chd3, znf704, gabpb2, LOC101732240, zscan32l, hsf1, znf143, mettl18, hipk3, hes5.8, LOC100494827, egr4, znf385c, l3mbtl2,
shox2, gcfc2, egr2, LOC116407568, mdc1, ssbp2, myt1l, xicof6.1l, LOC100485548, vsx1, nfatc3, nsmce1, tnpo1, l3mbtl3, ppp2r5c, ets1, cdx4, cux1, kdm1a, foxo3, zbtb44, LOC100488074, u2surp, clk1, foxk2,
ssbp3, smyd2, LOC101735222, chaf1a, camta2, neil3, tprkb, gatad1, klf6, znf827, znf268, foxa4, LOC116408078, LOC105945182, spib, hnrnpul2, klf9, rybp, aire, irf1, LOC100496074, znf219, scrt2, pkn1, rad52,
usp48, prmt3, dmrt2, znf341, per2, bkgd, nfx1, lhx4, xndc1n, lhx3, znf646, LOC101731886, hivep2, hnf4g, hnrnpul1, nfe2l2, arih1, LOC116408883, stat6, kpna3, usf2, hoxb9, zfhx2, mitf, LOC108645245

GO term: nucleus
A membrane-bounded organelle of eukaryotic cells in which chromosomes are housed and replicated. In most cells, the nucleus contains all of the cell's chromosomes except the organellar chromosomes, and is the site of RNA synthesis and processing. In some species, or in specialized cell types, RNA metabolism or DNA replication may be absent.
Identifier: GO:0005634
Synonyms: cell nucleus
Parent terms: is a intracellular membrane-bounded organelle
Child terms with annotated genes: nuclear envelope (162); nuclear lumen (943); nuclear inclusion body (1); germ cell nucleus (3); pronucleus (1); nuclear protein-containing complex (842)
